# Combined immunodeficiency due to CARD11 deficiency

Organism: Homo sapiens
Source: Orphanet rare diseases and associated genes

A rare non-severe combined immunodeficiency characterized by normal numbers of T and B lymphocytes, increased numbers of transitional B cells and hypo- to agammaglobulinemia, decreased numbers of regulatory T cells and defects in T-cell functions due to CARD11 deficiency. It presents with severe susceptibility to infections, including opportunistic infections.

Associated genes (1):
- CARD11 (caspase recruitment domain family member 11): disease-causing germline mutation(s) (loss of function), PMID:23561803 PMID:23374270

Identifier: ORPHA:357237
Parent terms: is a Rare immune disease with inflammatory bowel disease; is a Combined immunodeficiency with low immunoglobulins and normal B cells
